Organism: Homo sapiens
Source: Harmonizome dataset DISEASES Text-mining Gene-Disease Association Evidence Scores
Set type: disease
Association: gene-disease associations from automated text-mining of biomedical literature
Measurement: association by text-mining

Genes (36):
RPL31 HSPD1 TTC39A PRDX6 HGS CMAS CD4 PRKCZ CASP5 CD248 CCL27 SERPINH1 HCK IFNAR2 SEBOX CD2 LGALS7 FBP1 SERPINB6 FN1 EXTL3 PC LATS1 CAT NLRP3
LYN IL7R SMPD1 IDO1 TLR4 CXCL8 TNF FOXP3 CAMP PCLAF MYD88

Gene set: chancroid
A primary bacterial infectious disease that is a sexually transmitted infection located_in skin of the genitals, has_material_basis_in Haemophilus ducreyi, which is transmitted_by sexual contact. The infection has_symptom painful and soft ulcers. (Human Disease Ontology, DOID_13778)
